Organism: Bos taurus
Source: Gene Ontology annotations
Aspect: biological process
Evidence codes: IBA biological aspect of ancestor; IEA electronic annotation; ISS sequence or structural similarity

Genes annotated directly (3):
- CA2 (carbonic anhydrase 2): involved in, IEA; ISS
- AGT (angiotensinogen): involved in, IBA
- AGTR1 (angiotensin II receptor type 1): involved in, IBA; IEA

Genes annotated directly: involved in, IEA (6):
ACE, AGTR2, AGTRAP, AHCYL1, CAMK2A, SRC

Further genes annotated to more specific terms (2):
- MAS1 (MAS1 proto-oncogene, G protein-coupled receptor)
- ACTN2 (actinin alpha 2)

GO term: angiotensin-activated signaling pathway
A G protein-coupled receptor signaling pathway initiated by angiotensin II binding to its receptor on the surface of a target cell, and ending with the regulation of a downstream cellular process, e.g. transcription.
Identifier: GO:0038166
Synonyms: angiotensin II-mediated signaling pathway; angiotensin receptor signaling pathway
Parent terms: is a G protein-coupled receptor signaling pathway; part of cellular response to angiotensin
Child terms with annotated genes: phospholipase C-activating angiotensin-activated signaling pathway (3)
